Set: HEC251
Species: Homo sapiens
Database: Harmonizome dataset CCLE Cell Line Gene Mutation Profiles
Description: cell line derived from endometrium (Cancer Cell Line Encyclopedia)
Set type: cell line
Association: gene-cell line associations by mutation of gene in cell line
Measurement: gene mutation by hybrid capture sequencing

Genes (773):
AAK1, ABCA3, ABCC4, ABI1, ABL2, ACACB, ACSL6, ACVR1, ADAM12, ADAM17, ADAM28, ADAM29, ADAMTS18, ADAMTS19, ADAMTS2, ADAMTS20, ADAMTSL3, ADGRB1, ADGRB3, ADGRG4, ADHFE1, AFDN, AFF1, AFF3, AFF4,
AGAP2, AKAP12, AKAP4, AKAP6, AKAP9, AKT3, ALK, ALPK1, ALPK2, ALPK3, ALS2, AMHR2, ANAPC5, APC, ARAF, ARFGEF1, ARHGEF12, ARHGEF7, ARID1A, ASPH, ASTN1, ATF2, ATIC, ATM, ATP10A,
ATP13A5, ATP8B1, ATR, AURKA, AURKB, AURKC, AXL, BAK1, BAX, BCL11A, BCL2A1, BCL2L1, BCL2L11, BCL9, BID, BIRC2, BIRC3, BMP2K, BMPR1A, BMPR1B, BMX, BRCA1, BRCA2, BRD3, BRD4,
BRDT, BRIP1, BTRC, BUB1, BUB1B, CACNB2, CAD, CAMK1G, CARD11, CASP10, CASP2, CASP3, CASP4, CASP8, CASP9, CATSPERB, CCDC170, CCDC6, CCNA1, CCNA2, CCNB1IP1, CCNE1, CCNT1, CCR5, CD160,
CD79B, CDC25C, CDC42, CDC42BPA, CDC42BPB, CDC5L, CDC7, CDC73, CDH11, CDK11B, CDK13, CDK14, CDK17, CDK18, CDK8, CDKL2, CDKL3, CDKL4, CDKL5, CDKN1B, CEP43, CFI, CHD1, CHD5, CHD8,
CHD9, CHEK1, CHEK2, CHL1, CHRNA3, CHRNA5, CHRNB4, CHUK, CIC, CILK1, CIT, CLK1, CLK4, CLTC, CNTN1, CNTN5, CNTN6, CNTRL, COL14A1, COL3A1, COQ8A, CPAMD8, CREB3L2, CRP, CSF3R,
CSMD3, CSNK1A1L, CSNK1G3, CSNK2A1, CSPG4, CSPP1, CTBP1, CTBP2, CTNNA2, CTNNB1, CTSL, CTSV, CTTN, CUBN, CXCR4, CYFIP1, CYP19A1, CYP1A2, CYP24A1, CYP2B6, CYP3A4, DAB1, DACH1, DAPK1, DAXX,
DBF4, DCLK2, DCLK3, DDX1, DDX6, DEK, DGKB, DGKG, DICER1, DLL1, DNAH8, DNMT1, DOCK3, DRD2, DST, DVL1, DYRK1A, DYRK2, DYRK4, EDN1, EGF, EHBP1, EIF2AK2, EIF2AK3, EIF2AK4,
EIF2B5, EIF3A, EIF4E, EIF5A, EIF5A2, EP300, EPHA5, EPHA6, EPHA7, EPHB1, EPHB3, EPHB6, EPS15, ERBB3, ERC1, ERCC3, ERCC5, ERG, ERLIN2, ERN1, ETV1, EWSR1, EXT1, FANCA, FANCG,
FANCI, FANCL, FANCM, FBN1, FBN2, FBXO11, FBXW7, FCRL4, FGF20, FGFR2, FGFR3, FGFR4, FGR, FIP1L1, FLNA, FLNC, FLT1, FLT4, FMN2, FN1, FNBP1, FNTA, FOS, FOXE1, FOXO1,
FOXP1, FRK, FRS2, FSCB, FURIN, FZD1, GAB1, GATA1, GCNT2, GLG1, GLI2, GLI3, GLYATL2, GMPS, GOLGA5, GPC3, GPHN, GPR141, GPR87, GRAMD1B, GRIA3, GRIK1, GRIN2A, GRIN2B, GRK3,
GRK6, GSK3B, GUCY1A2, GUCY2C, GUCY2D, GUCY2F, HASPIN, HBD, HCK, HDAC6, HECW1, HEPH, HERC2, HGF, HIF1A, HIP1, HIPK1, HIPK2, HIPK3, HLF, HMMR, HNF1A, HNRNPA2B1, HORMAD1, HOXC11,
HOXC13, HOXD10, HSP90AB1, HSP90B1, HSPA4, HSPB1, IFNA2, IKZF1, IKZF3, IL17RD, IL1R1, IL1RAP, IL2, IL21R, IL2RA, IL6ST, ILK, INPP4B, INPP5D, INSRR, IRAK2, IRAK3, IRAK4, IRF4, ITGA10,
ITGA7, ITGAV, ITGB1, ITPR1, ITPR2, JAG1, JAK1, JAK2, KALRN, KAT6A, KAT6B, KAT7, KCNH2, KCTD14, KDM5A, KDR, KIAA1549, KIT, KLK7, KMT2A, KMT2C, KNL1, KPNA5, KRAS, KTN1,
LAMA1, LASP1, LATS1, LCK, LEMD1, LIFR, LIMK1, LMO1, LMTK2, LRGUK, LRP1, LRP1B, LRP2, LRP6, LRRC7, LRRK1, LRRK2, LTBR, LYN, MAF, MAGEB16, MAML2, MAML3, MAP2K1, MAP2K3,
MAP2K4, MAP2K5, MAP3K1, MAP3K10, MAP3K12, MAP3K14, MAP3K19, MAP3K20, MAP3K4, MAP3K8, MAP4K1, MAP4K2, MAP4K3, MAP4K4, MAP4K5, MAPK1, MAPK14, MAPK7, MAPK8, MAPK9, MAPKAPK2, MAPKBP1, MARK1, MARK3, MAST1,
MAST4, MASTL, MCF2, MCM3AP, MDM2, MED13L, MERTK, MET, MGA, MKRN3, MLF1, MLH1, MLKL, MLLT10, MLLT3, MLLT6, MMP1, MMP2, MMP20, MMP8, MOK, MRE11, MSH2, MSH6, MSI2,
MST1R, MTCL1, MTMR11, MTOR, MTUS2, MUSK, MYH1, MYH10, MYH11, MYH9, MYLK, MYO18B, MYO3A, MYO3B, MYT1, N4BP2, NACA, NAV3, NCAM1, NCAPD3, NCOA1, NCOA3, NEDD9, NEK1, NEK3,
NEK4, NEK5, NEK7, NEK9, NEXMIF, NF1, NFATC1, NFIA, NFKB1, NGF, NIN, NIPBL, NLRP1, NLRP10, NLRP3, NONO, NOS2, NOS3, NOTCH4, NPAP1, NPAT, NPM1, NPR1, NR1H2, NR1H3,
NR2F1, NR3C1, NRBP2, NRK, NSD2, NSD3, NTRK1, NTRK2, NTRK3, NUAK1, NUDT10, NUP133, NUP153, NUP210, NUP214, NUP98, NUTM1, OBSCN, OR2L13, OSR1, OXSR1, PAK3, PALB2, PAPPA, PAWR,
PAX3, PAX5, PAXIP1, PBK, PCDH15, PCSK7, PDE4DIP, PDGFRA, PDK3, PDK4, PDZRN4, PEAK1, PEX5L, PGR, PHF3, PHIP, PHKG1, PI4K2A, PI4K2B, PI4KA, PICALM, PIK3C2A, PIK3C2G, PIK3C3, PIK3CA,
PIK3CB, PIK3CD, PIK3CG, PIK3R4, PIP4K2A, PIP4K2B, PIP5K1A, PIP5K1B, PKHD1, PLCB2, PLD1, PLEKHA5, PLK1, PLK2, PNCK, PORCN, PPARG, PPP1R3A, PPP3CA, PPP3CC, PPP3R1, PPP3R2, PRCC, PRDM16, PREX2,
PRG4, PRKAA2, PRKACB, PRKACG, PRKAR1A, PRKAR1B, PRKCB, PRKCQ, PRKD1, PRKD2, PRKDC, PRKG1, PRKG2, PRP4K, PRRX1, PSIP1, PSMA4, PTCH1, PTCH2, PTEN, PTGS2, PTK6, PTK7, PTPN22, PTPRC,
PTPRD, PXDN, PXK, RABEP1, RAD50, RAG1, RANBP9, RAP1GDS1, RARB, RASA1, RASA3, RASGRF1, RASGRF2, RB1, RBL2, RBPJ, RCBTB2, RECQL4, REL, RFC4, RGL1, RGL3, RGS22, RICTOR, RIF1,
RIMS2, RIOK2, RIOK3, RIPK1, RIPK3, RNASEL, RNF130, ROBO1, ROBO2, ROCK1, ROCK2, ROR1, ROS1, RPGRIP1, RPN1, RPS6, RPS6KA2, RPS6KA5, RPS6KA6, RPS6KC1, RSKR, RUNX1T1, RUNX2, RYK, SACS,
SBK2, SCD, SCYL2, SEMA5B, SERPINA12, SERPINB4, SFPQ, SGK2, SIK2, SIRT1, SIX4, SKIL, SLC22A3, SLK, SMAD2, SMAD7, SMARCA4, SMG1, SMURF2, SNRK, SORL1, SOS1, SOX2, SPEG, SPEN,
SPP1, SPTAN1, SRC, SRPK1, STAG3, STAT1, STAT3, STIL, STK10, STK11, STK16, STK17A, STK17B, STK24, STK25, STK31, STK32A, STK33, STK36, STK38, STRADA, STYK1, SULF1, TAB2, TAF1,
TAF15, TAOK1, TAOK2, TAOK3, TBCK, TBK1, TBX18, TBX22, TCEA1, TCERG1L, TCL6, TEC, TEK, TENM1, TET1, TEX14, TFEB, TFPT, TFR2, TG, TGFB3, TGFBR1, TGS1, TIAM1, TLE1,
TLR3, TLR4, TLR7, TMEM123, TMEM200A, TMEM74, TMPO, TNFRSF11B, TNFRSF1B, TNFRSF9, TNFSF10, TNIK, TNK2, TNKS2, TNNI3K, TOP2A, TOP2B, TOPBP1, TP53, TP53BP1, TP63, TPH1, TPM3, TPR, TRIM24,
TRIM28, TRIM33, TRIM36, TRIM67, TRIO, TRIP11, TRPM6, TRPM8, TRPS1, TRRAP, TSC1, TSSK1B, TSSK3, TTBK2, TTK, TTN, TWF1, TXK, TYK2, UBR5, UHMK1, ULK4, UNC13C, UNC79, URB2,
USP6, VCPIP1, VEGFC, VPS13B, VRK1, WBP4, WDHD1, WEE1, WIF1, WNK1, WNK2, WNK4, WRN, YES1, ZBTB16, ZFP69B, ZMYM2, ZNF217, ZNF384, ZNF423, ZNF521, ZNF608, ZNF668
